GO term: positive regulation of kinase activity
Species: Homo sapiens
Database: Gene Ontology annotations
Description: Any process that activates or increases the frequency, rate or extent of kinase activity, the catalysis of the transfer of a phosphate group, usually from ATP, to a substrate molecule.
Identifier: GO:0033674
Synonyms: up regulation of kinase activity; up-regulation of kinase activity; upregulation of kinase activity
Parent terms: is a positive regulation of phosphorylation; is a positive regulation of catalytic activity; is a regulation of kinase activity
Child terms with annotated genes: positive regulation of protein kinase activity (120); positive regulation of lipid kinase activity (1); positive regulation of hexokinase activity (1)
Aspect: biological process
Evidence codes: IDA direct assay; IMP mutant phenotype; ISS sequence or structural similarity

Genes annotated directly (5):
- LMO4 (LIM domain only 4): involved in, ISS
- DSTYK (dual serine/threonine and tyrosine protein kinase): involved in, IMP PMID:23862974
- CIMAP3 (ciliary microtubule associated protein 3): involved in, IMP PMID:20643351
- ZNF16 (zinc finger protein 16): involved in, IDA PMID:21874239
- ZNF622 (zinc finger protein 622): involved in, IDA PMID:21771788

Further genes annotated to more specific terms (122):
RASGRP1 PIK3R5 TLR6 FGFR1 SIRT1 PRKAR2A TRAF4 COPS8 PDGFRB LILRA5 PSMD10 LTB PDCD10 SESN2 FGF2 NEK10 TNFRSF1A ERBB2 TNFSF15 FLT3 NEDD9 MAP2K2 FGF18 ADCYAP1 S100A12
PIK3R6 ABI1 AGAP2 PIK3CG FGF1 RAP1A PILRB TRAF2 TPD52L1 CSF1R JAK2 STRADA KIF14 MMD2 JTB CACUL1 MAP2K1 TNFRSF1B RHOA LTA WNT5A CCDC88A ETAA1 FLT1 ITGB1BP1
CARD14 TOM1L1 IGF1 TNFRSF10B LCP2 MAP2K3 DOK7 MRNIP SNX9 STRADB RIPK3 EREG PRKAR1B IRGM EZH2 DYNAP CALCA CARD10 CIB1 PRKAR2B TNFRSF10A DDR2 CCNY ZFP91 RASSF2
ALS2 MTOR CHRNA7 PTPRC TLR3 IP6K2 MAP3K4 MT3 PIK3CA ADCY8 LAT STK11 ELANE MST1R PPIA TAOK3 RIPK1 LEP ANGPT1 CRIPTO CASS4 UNC119 SYAP1 TIGAR MT-RNR1
TAB2 GAS6 PIBF1 STOX1 CDKN1A MMD SRCIN1 LTBR PTK2B RAPGEF2 ECT2 DIPK2A PRKAR1A NRG1 SASH1 TPX2 HMGA2 PDGFB TENM1 MAP3K7 EEF1A2 PRLR
